Pathway: tiaprofenic acid pharmacodynamics pathway
Species: Homo sapiens
Database: Rat Genome Database Pathway Ontology annotations
Identifier: PW:0002516
Parent terms: is a tiaprofenic acid drug pathway
Evidence codes: EXP inferred from experiment

Genes annotated directly: EXP from SMPDB (29):
- ALOX5 (arachidonate 5-lipoxygenase)
- ALOX12B (arachidonate 12-lipoxygenase, 12R type)
- ALOX12 (arachidonate 12-lipoxygenase, 12S type)
- PTGIS (prostaglandin I2 synthase)
- CYP4A11 (cytochrome P450 family 4 subfamily A member 11)
- CYP4F8 (cytochrome P450 family 4 subfamily F member 8)
- PTGES (prostaglandin E synthase)
- ALOX15B (arachidonate 15-lipoxygenase type B)
- PTGS2 (prostaglandin-endoperoxide synthase 2)
- AKR1C3 (aldo-keto reductase family 1 member C3)
- GGT1 (gamma-glutamyltransferase 1)
- CYP2E1 (cytochrome P450 family 2 subfamily E member 1)
- CYP4F3 (cytochrome P450 family 4 subfamily F member 3)
- LTC4S (leukotriene C4 synthase)
- ALOX15 (arachidonate 15-lipoxygenase)
- PTGS1 (prostaglandin-endoperoxide synthase 1)
- LTA4H (leukotriene A4 hydrolase)
- PTGDS (prostaglandin D2 synthase)
- CYP4F2 (cytochrome P450 family 4 subfamily F member 2)
- GPX1 (glutathione peroxidase 1)
- CYP2J2 (cytochrome P450 family 2 subfamily J member 2)
- EPHX2 (epoxide hydrolase 2)
- PRXL2B (peroxiredoxin like 2B)
- PLA2G4B (phospholipase A2 group IVB)
- CYP2U1 (cytochrome P450 family 2 subfamily U member 1)
- TBXAS1 (thromboxane A synthase 1)
- CBR1 (carbonyl reductase 1)
- CYP2B6 (cytochrome P450 family 2 subfamily B member 6)
- CYP2C8 (cytochrome P450 family 2 subfamily C member 8)
